Organism: Caenorhabditis elegans
Source: WormBase phenotype annotations

Genes whose perturbation gives this phenotype (3):
- dop-1 (Dopamine receptor 1): (allele) WBPaper00043908
- snf-7 (Transporter): (allele) WBPaper00043908
- ZK1010.t1 (tRNA-Ser): (allele) WBPaper00043908

Phenotype: track length variant
Animals exhibit variations in the length of the minimum enclosing rectangle surrounding the worm body on a solid medium, as viewed through the microscope.
Identifier: WBPhenotype:0002332
Parent terms: is a body posture variant
